Gene list: hsa-miR-3183
Species: Homo sapiens
Database: Harmonizome dataset TargetScan Predicted Nonconserved microRNA Targets
Link: http://www.targetscan.org/cgi-bin/targetscan/vert_70/targetscan.cgi?mirg=hsa-miR-3183
Set type: microRNA
Association: target gene-microRNA associations predicted using nonconserved miRNA seed sequences
Measurement: association by computational motif search

Genes (625):
LYN, PRKACG, OGFRL1, TARS3, RLBP1, BRD8, S1PR3, SPDYE3, ZIC1, SPDYE1, NMUR2, SLC39A10, SPDYE5, TRIM5, CHCHD4, GNE, SOX9, CRISP3, KIRREL3, SPDYE6, FAM120AOS, LOC554223, APOBEC2, ZSCAN31, KRT32,
GALNT9, MNAT1, ZFYVE27, SMO, OR2H2, PCNX1, FBLN5, ZBTB7C, SYT15, ZNF322P1, PKHD1, EYA2, MEPE, LBX2, LPXN, CCIN, TMEM203, CNOT8, ZNF774, PPP3R2, TDRKH, SLC52A3, CMKLR1, HBP1, MYOCD,
LINC02872, TNC, SOCS5, AGFG2, ZNF589, CNPY1, TBC1D4, HLA-DRB5, ARSD, SLC44A2, ZNF441, CHRNA1, FGF17, NF1, TBX5, KCNE4, MYCL, OR6A2, C5orf63, COBLL1, BARHL2, CRB3, SRPRB, ELL, TRIM10,
FADS1, SLC37A4, LRRC8D, FKBP10, ID4, NET1, FOCAD, SMARCC2, ZSWIM3, PDK1, COL25A1, EIF4EBP1, CA14, TRIAP1, MANEA, IFNAR1, POLR1A, ZNRF2, LINC02898, ZBTB37, NDUFAB1, CARMIL1, TLR7, AIMP1, P2RY10,
ERP29, KCNH3, STYXL2, TMCC2, WDR55, PLA2G4F, TLK1, HHIPL2, STX5, RBM41, CSPG5, COG5, ODF2L, TTLL5, ZNF26, IL12B, HS3ST6, ZNF629, SCARB2, COMP, FOS, SPMIP9, LRCH4, IGF1, KLHDC8B,
RLIM, ST7L, LRP6, SEL1L3, DGAT2L6, SP1, B4GALNT1, RXRA, TSSK4, DNASE1, HTR3B, SACK1H, GYPA, CDK3, UBE2QL1, PLD5, EPPIN-WFDC6, SPAG8, CD207, POU6F1, ERP44, GRIA3, DES, TTYH2, RAB13,
BAG5, ACTN3, MMAA, EXOC2, PSMC3IP, RUFY2, ZNF470, SUN2, SLC17A9, ETV1, EGFLAM, EVPLL, ZNF705D, ZNF705A, TVP23C, IL17RA, KCNJ1, SHPRH, HPSE2, BIRC6, SEC31B, JDP2, RNF141, CD44, FEN1,
G0S2, ZFYVE26, NRAP, ADTRP, SVEP1, DHTKD1, SLC27A3, PTPRO, EXOC6, GATC, CCNF, GDAP1L1, SPR, MSI2, RP9, APMAP, NXPE3, MAD2L1BP, GYS1, SYTL4, AUNIP, SEMA3B, MFSD6L, VWCE, PDP2,
GJB5, WNT10A, FAM204A, EPHA10, HNF4G, TP53RK, TGFB1, HSH2D, GSTM3, P2RX4, ZNF626, CASZ1, CSRNP1, KRT80, HSPG2, MED11, EXO5, GCNA, PIWIL3, GNL1, CCBE1, DTD2, PLA2G4E, DTNA, LDB3,
YIPF3, TMEM215, ZNF75D, PCBP3, FRMD4B, ACSM2A, ANTXR1, LYPD3, DEPP1, CALU, CHRND, MAP4K5, HOXB13, SNX21, PPT1, YPEL4, ITK, ANKRD40, OTUD1, POFUT2, SLC25A23, CMTM7, MOSPD1, CARINH, CDADC1,
PITPNC1, ADCY2, BMF, ZBTB44, TCAF2, KCNT1, ZNF91, RTN4RL1, GRINA, WFIKKN2, C2CD2, PIK3C2B, MTFR1L, CLTA, DNAJC27, SLC24A3, ASH1L, TGFBI, TIMM50, SAE1, PRDM13, CTPS1, ELF3, FUT1, GFOD1,
EPOP, TNP1, TNK1, NRXN1, EHD3, EFTUD2, RPS6KA1, ATAD3A, ZNF558, GMEB2, KCNJ5, RAET1E, NKX2-4, GIMAP4, RALGPS2, SPTLC1, POPDC2, PRCD, ACSL3, CREB5, TPD52L3, EDA2R, SYN2, EDN3, MMAB,
MRGPRF, ALPK3, RNFT2, FCAR, APOL1, PTGDR2, ARL4D, INPP4B, FCRL4, MXRA7, SRD5A3, SAMD5, COPS3, CCNP, RPTN, C16orf54, STOM, ZBTB40, CACNG1, CA10, STARD4, ZNHIT6, DNMT3A, NR1D2, HIP1,
SLC24A4, CD300LF, LETMD1, MUC13, SFRP4, PELI3, CYTH1, ZNF185, PDLIM2, BSN, ZNF275, ANKLE1, MACROH2A2, ASB2, ZNF197, PGM3, KIF12, SLC28A1, DHX38, C10orf67, MMP19, SLC2A10, ATG16L1, PRIMA1, XPO5,
ADM2, TCF7, SELENOF, MRPL22, EPHB1, TMEM151A, ZCCHC8, POLH, ARHGEF26, M6PR, EDN1, CDH12, DELE1, SEMA5B, PHB1, PLEKHG3, EEF2KMT, TRAF6, ARMC3, ZBTB18, PACS1, AP1G1, IL17RE, ENPP6, CLYBL,
TAF5L, GJB4, PRICKLE1, NFRKB, UCP3, PPP1R1A, RIMKLB, AQP2, ACSM2B, TGM2, FARP1, ZNHIT1, CMTR1, FEZF2, CMTM5, TREM1, B4GALT2, PEDS1, CELF1, CALML4, PLEKHA7, ZNF526, SUSD6, SHMT1, ZNF618,
TREML2, CKAP2L, PTPRS, KIF26A, PIK3IP1, SERPIND1, DIDO1, POLA2, MYD88, RAB17, CLDN10, SLC25A37, LRRTM4, NAB2, CCM2L, SLC6A6, SMPD3, QKI, KLHL14, FKBP5, TPRA1, LYPD6B, ASRGL1, MTSS2, SCNN1B,
SULF1, KASH5, FRZB, RABGAP1L, SASH1, DIABLO, A2ML1, ZNF385C, LRRFIP1, LMLN, PLCB1, ABCD4, FTSJ3, NWD1, SERTAD4, GNAT1, WIPF2, EDN2, DNM3, ZNF333, FBXO40, HABP2, SRSF1, KDM4B, KAAG1,
PPP5C, PRR29, MRPS14, SCML1, MSH3, STAMBPL1, CTU1, TLR8, ZMYM4, ZCCHC2, ZNF501, ZNF322, CD53, TGFBR2, SPMIP5, TRIM6, BTN2A1, ARPIN, BRAP, OR2H1, CD300LB, QNG1, LTB4R, SYNPO2, PINK1,
INO80, POLR3H, TRPM8, LUZP6, YIF1B, GREM2, DNAJB5, MGA, WNT10B, SEPTIN9, GPR156, FKBP14, ZNF674, RAB14, NECTIN2, DCPH1, PNMA5, EPB41L5, SHOX, C1RL, BTN2A2, KCTD11, GPR65, CD86, EGF,
CMTM6, HCFC1, KRT13, ATAD2B, RIOK3, FCGR2B, STAC2, TMEM18, DELEC1, ARL4A, PRR11, PTPN1, KLHL9, GCOM1, KCTD2, EXTL2, LRP11, KIF1B, XPO7, C16orf82, ADRB1, GJA1, MARK4, PLA2G2F, AIFM2,
PTPDC1, CDKN2B, BCCIP, NR3C1, LACC1, PI4KB, ZSCAN22, UTRN, PWP2, SLC4A8, FAM170B, ZNF74, NKAIN1, ABCA3, PRDM2, IGFBP5, SAA2, SYP, CCL16, MACROD2, SYT11, HIF1AN, GCSAM, SLC25A30, GDAP2,
SERPINA1, OSR1, MIGA2, PATE4, SAMSN1, RAD18, SKI, LRIG1, GPR180, CNTNAP5, ZC3HAV1L, RPP30, HCN1, PPP1R3F, THUMPD3, CMTR2, ENTREP1, OGFOD2, GRM2, NIPSNAP1, RASSF10, SCN2B, HMOX1, ZKSCAN1, SLC39A8,
A1BG, HGF, SLITRK6, GNB4, PDCD2, CXCL2, SIGLEC5, RAPGEF3, MSN, MYLK2, KCTD18, PHKG2, GJA5, PTCH2, MADD, PCYOX1, RPTOR, ATG13, KBTBD6, SMOC1, C10orf105, HLCS, RETSAT, KCTD16, MFSD6,
TMEM209, BTNL9, SPNS3, CCR1, C17orf100, ANKRD1, FNDC3A, MPPED2, ERP27, BRD4, KANK4, AKR1D1, KIT, HYCC2, PELI2, SYNPR, STC2, YWHAE, CFAP91, EGFR, DIO2, CASTOR3P, IGF2BP2, GTF3C4, GOLT1B
